microRNA set: Gk5
Species: Mus musculus
Database: miEAA, miRTarBase mature

microRNAs (5):
mmu-miR-128-3p mmu-miR-298-5p mmu-miR-665-3p mmu-miR-709 mmu-miR-804
